Organism: Homo sapiens
Source: DrugCentral

Targets (9):
- ADRB1 (adrenoceptor beta 1): partial agonist; mechanism of action; pKi 9.4; gpcr
- ADRB2 (adrenoceptor beta 2): partial agonist; mechanism of action; pKi 9; gpcr
- ADRB3 (adrenoceptor beta 3): pKd 6.78; gpcr
- HTR1A (5-hydroxytryptamine receptor 1A): pKi 8.1; gpcr
- HTR1B (5-hydroxytryptamine receptor 1B): pKi 7.1; gpcr
- HTR1D (5-hydroxytryptamine receptor 1D): pKi 5.209; gpcr
- HTR2A (5-hydroxytryptamine receptor 2A): agonist; pKi 5; gpcr
- HTR2B (5-hydroxytryptamine receptor 2B): agonist; pKi 5.7; gpcr
- HTR2C (5-hydroxytryptamine receptor 2C): pKi 4.27; gpcr

Compound: pindolol
